# COG-AR-359

Organism: Homo sapiens
Source: Enrichr library DepMap CRISPR GeneDependency CellLines 2023
Set type: genes whose CRISPR knockout reduces the fitness of a cancer cell line
Resource: https://depmap.org/

Genes (389):
ABHD17A, ACD, ACSL3, ADAT3, ADGRA3, ADRM1, ADSS2, AKTIP, ALG10B, ALX3, AMBRA1, AMY2A, ANAPC13, ANKRD49, ARF6, ARMC5, ARMC6, ARPC2, ARPP19, ARSA, ASPM, ATIC, ATP13A1, ATP5MC2, ATP5MG,
ATP5PF, BAP1, BARD1, BAZ1B, BCL2L2, BCS1L, BRAP, BRCA2, BRD9, BRI3, BTAF1, C17orf58, C18ORF21, CAMLG, CAND1, CCDC137, CCND2, CDC25B, CDC42SE1, CDIN1, CDK5RAP2, CDK6, CEP131, CEP55, CFB,
CHTF8, CHTOP, CIRSR, CIT, CMC1, CNN2, CNOT2, CNOT7, COA3, COA5, COASY, COIL, COQ2, CORO6, COX5B, COX6B1, COX6C, COXFA4, CRIPT, CSH2, CTAGE9, CTRB2, CUL2, CWC25, CYC1,
DAXX, DCAF5, DCTN1, DDA1, DDN, DDX19A, DIDO1, DIP2B, DLD, DLST, DNAJA1, DNAJB12, DPY19L2, DSTN, DUXA, E2F7, ECHS1, ECM1, EED, EHMT2, ELOF1, EMC1, ENPP7, EPC1, ESCO2,
EXT1, EXT2, EXTL3, EZH2, FAAP100, FAF2, FAM25A, FBLIM1, FH, FKBP1A, FOXK1, FPGS, FRAT2, FRG2C, GART, GATAD2B, GCSH, GLRX3, GLRX5, GMNN, GOLGA6B, GOLGA8M, GOLGA8R, GON4L, H1-2,
H2AC7, H3-3B, H3C11, H4C3, HAPSTR1, HCN2, HEATR6, HELZ, HENMT1, HIGD2A, HIPK1, HK2, HMGN1, HNRNPR, HOXC13, HOXD13, HSBP1, HSP90AB1, HSPA14, ICE2, IDH3A, IGF2BP3, IMMT, IMPDH2, INO80C,
INTS15, IQCC, IRS2, ISCA1, JMJD6, KCNJ9, KCNQ4, KEAP1, KHDRBS1, KIF14, KIF15, KIF18B, KIF22, KIF2C, KLHDC3, KMT2A, KMT5B, KNTC1, KRABD5, KRTAP10-9, KRTAP4-9, KRTAP5-1, KRTAP5-3, LDB1, LENG8,
LGALS9B, LIMD2, LIN37, LLPH, LMNA, LRRC37A3, LSM12, LSM14A, MAFG, MBD6, MBTPS2, MCMBP, MCPH1, MCRIP2, MDM2, MDM4, MEAF6, MECR, MED10, MED19, MEN1, METTL1, METTL17, METTL23, MIB1,
MICOS10, MICOS13, MIEF2, MIIP, MINDY2, MIX23, MMGT1, MORF4L1, MRM2, MRPL19, MRPL24, MRPL28, MRPL51, MRPL58, MRPL9, MRPS15, MRPS17, MRPS18B, MRPS28, MT1X, MTFMT, MTHFD1, MUS81, MXRA7, MYCN,
MZT2A, NABP2, NAF1, NAMPT, NDE1, NDUFA13, NDUFA2, NDUFA6, NDUFA8, NPAS3, NPEPPS, NUTM2A, NXT1, OR1D5, OR1E2, OR4N2, OST4, OTUB1, OTUD5, PARN, PCNT, PDCD5, PDCD6IP, PDPR, PDS5A,
PFAS, PFKFB4, PHF23, PIK3R4, PNKP, POC1A, POLE3, POLE4, POLR1G, POM121, POT1, POU2F1, PPA2, PPARGC1B, PPCDC, PPCS, PPM1D, PPM1G, PRAMEF18, PRB2, PRCC, PRDM10, PRDM16, PRPF39, PRRC2A,
PRRC2C, PSME3, PSMG1, PSTK, PTBP1, PTCD1, PTMS, PTOV1, PTRH1, PUM1, PUM2, PYURF, QRICH1, RABL2A, RAD23A, RILPL2, RNF123, RPIA, RPP25L, RPS6KB1, RSPH9, RSRC2, RTTN, SCARF1, SCG5,
SCNM1, SCRN2, SDHA, SDHB, SEPHS1, SEPHS2, SETD2, SETDB1, SFTA2, SINHCAF, SIVA1, SLC16A1, SLC20A1, SLC25A26, SLC3A2, SLC7A5, SLX9, SMARCD1, SNRNP48, SOX2, SPCS1, SPMAP1, SREK1, SSBP3, STN1,
STX4, SUZ12, TADA1, TAF13, TAF1D, TBC1D10B, TBL1XR1, TCERG1, TDP2, TEN1, THAP5, TKT, TMCO6, TMEM167A, TMEM276, TMEM41B, TMX2, TOMM70, TPRKB, TRAPPC6A, TRIM61, TRNAU1AP, TSEN34, TSSK3, TTC5,
TUBB2B, TUBD1, TUBE1, TXNRD1, UBAP2L, UBB, UBE2F, UBE2H, UBE2Q1, UBE2R2, UBR5, UGDH, UQCR11, USE1, USP17L13, VKORC1L1, VPS37C, VPS52, VTI1B, WDR48, WDR73, WHAMM, WSB2, XAGE3, XRCC2,
XYLT2, YEATS2, YPEL1, ZBTB12, ZFAND3, ZFAND5, ZFC3H1, ZMYND8, ZNF236, ZNF468, ZNF622, ZNF658, ZNHIT1, ZRANB2
